# Propanil

Organism: Homo sapiens
Source: Harmonizome dataset CTD Gene-Chemical Interactions
Set type: chemical
Association: gene-chemical associations by manual literature curation
Measurement: association by literature curation

An anilide that has formula C9H9Cl2NO. (Chemical Entities of Biological Interest Ontology, CHEBI_34936)

Genes (9):
IFNG IL6 AR NFKB1 IL2 NOS2 AHR RELA TNF

Link: http://ctdbase.org/detail.go?type=chem&acc=D011411
